Organism: Homo sapiens
Source: Harmonizome dataset HPO Gene-Disease Associations
Set type: phenotype
Association: gene-phenotype associations by mapping disease genes to disease phenotypes
Measurement: association by data aggregation

Genes (241):
EIF4A3, MBTPS2, RMRP, NIPBL, DHCR7, COL9A2, ATP7A, PAFAH1B1, FANCD2, GSC, COL10A1, FKBP10, MMP2, SMARCAL1, RAD51C, SCN9A, CCN6, CCDC8, SMARCE1, OFD1, MYBPC1, BRCA2, SLC2A10, SLC35D1, LRP4,
WNK1, FGFR3, CHRM3, LMX1B, PORCN, GALNS, PALB2, ARSB, HYAL1, CUL7, GRIP1, COL9A1, TNNT3, ERCC4, EZH2, TPM2, GLB1, TRPV4, VIPAS39, GLI3, FANCI, MKKS, NFIX, SF3B4, GDF5,
SMAD4, GUSB, EXT1, ZBTB20, OBSL1, ALDH18A1, HOXA11, CRTAP, CHD7, FANCB, SHOX, KIF22, ADAMTS2, KDM6A, PLOD1, CD96, WDR19, PYCR1, RBBP8, MATN3, NSD1, FRAS1, VPS13B, VDR, ARX,
SOX11, LIFR, COL3A1, ATP6V0A2, GNPTAB, ARID1B, COL11A1, SLX4, TRAPPC11, KIF1A, DMPK, ARNT2, PIGL, BICD2, ERCC6, TBX2, RYR1, RNU4ATAC, IDUA, TRAPPC2, RBM8A, THRA, CHRNG, KMT2D, RUNX2,
RPS19, SHROOM4, COL1A2, FANCE, PHF6, ZC4H2, HSPG2, COL2A1, FBN1, FANCL, SIL1, PUF60, MMP13, MBD5, SLC26A2, GLRB, SERPINF1, ERCC1, TNXB, RECQL4, B3GAT3, GJA1, TNFRSF1A, GLRA1, ACTB,
COL1A1, SELENON, ABCC9, SBDS, CRKL, SMOC1, ZMPSTE24, PTH1R, SOX9, IHH, CEP152, FANCG, SEMA3E, FLNA, C12orf57, XYLT1, WNT5A, KANSL1, AKT1, PCYT1A, CCDC22, SLC6A5, TBX4, ROR2, POMT2,
ANKRD11, COMP, OCRL, NDN, FANCF, UMPS, FANCM, HDAC8, GPHN, TRPS1, PTEN, FLNB, BRIP1, GLE1, PIK3R1, MAPK1, SMC3, IRX5, SMARCB1, DHODH, COLEC11, KCNJ8, FREM2, DDR2, SMARCA4,
GPC3, LMNA, MYH8, YWHAE, RETREG1, FIG4, DYNC2I1, ARID1A, WASHC5, BCR, EBP, COL6A3, RPS6KA3, PRDM5, NSDHL, SMC1A, DYM, TNNI2, UBE3B, COL9A3, COL6A2, CCBE1, PCNT, TRIP11, EYA1,
TBX15, SEC23A, FANCC, CANT1, FERMT1, HDAC6, RAB23, ATR, NIN, COL6A1, PIEZO2, CPAP, SETBP1, SLC35A3, TPM3, ACTA1, WNT7A, COL11A2, CREBBP, AP3B1, GATA1, KAT6B, GNPTG, VPS33B, INPPL1,
SNRPN, PEPD, TGFB1, EIF2AK3, GORAB, FANCA, DYNC2H1, ERCC8, B3GALT6, RAD21, ATRIP, GPC4, EXOSC3, ZNF469, MYH3, SMAD3

Gene list: abnormality of the hip bone
An abnormality of the hip bone. (Human Phenotype Ontology, HP_0003272)
Link: http://compbio.charite.de/hpoweb/showterm?id=HP:0003272
